Organism: Homo sapiens
Source: Harmonizome dataset HMDB Metabolites of Enzymes
Set type: metabolite
Association: protein-metabolite associations by manual literature curation
Measurement: association by literature curation

Genes (80):
- CAVIN2 (caveolae associated protein 2)
- ATP8B2 (ATPase phospholipid transporting 8B2)
- PIGZ (phosphatidylinositol glycan anchor biosynthesis class Z (Gwada blood group))
- ATP10A (ATPase phospholipid transporting 10A (putative))
- PIGW (phosphatidylinositol glycan anchor biosynthesis class W)
- PIGM (phosphatidylinositol glycan anchor biosynthesis class M)
- PLCB3 (phospholipase C beta 3)
- PTDSS1 (phosphatidylserine synthase 1)
- PTDSS2 (phosphatidylserine synthase 2)
- PIGQ (phosphatidylinositol glycan anchor biosynthesis class Q)
- PLSCR1 (phospholipid scramblase 1)
- PLCH1 (phospholipase C eta 1)
- ATP8B1 (ATPase phospholipid transporting 8B1)
- PIGX (phosphatidylinositol glycan anchor biosynthesis class X)
- PLA1A (phospholipase A1 member A)
- ACAP1 (ArfGAP with coiled-coil, ankyrin repeat and PH domains 1)
- PLCXD2 (phosphatidylinositol specific phospholipase C X domain containing 2)
- PIK3CG (phosphatidylinositol-4,5-bisphosphate 3-kinase catalytic subunit gamma)
- PIGH (phosphatidylinositol glycan anchor biosynthesis class H)
- PLTP (phospholipid transfer protein)
- PLCG2 (phospholipase C gamma 2)
- ATP11B (ATPase phospholipid transporting 11B (putative))
- PLSCR4 (phospholipid scramblase 4)
- INPPL1 (inositol polyphosphate phosphatase like 1)
- PIGB (phosphatidylinositol glycan anchor biosynthesis class B)
- INPP5D (inositol polyphosphate-5-phosphatase D)
- ATP8A2 (ATPase phospholipid transporting 8A2)
- PIGY (phosphatidylinositol glycan anchor biosynthesis class Y)
- PIGV (phosphatidylinositol glycan anchor biosynthesis class V)
- PITPNB (phosphatidylinositol transfer protein beta)
- PLCD1 (phospholipase C delta 1)
- ATP11C (ATPase phospholipid transporting 11C (ATP11C blood group))
- ATP11A (ATPase phospholipid transporting 11A)
- PLSCR2 (phospholipid scramblase 2)
- PIGL (phosphatidylinositol glycan anchor biosynthesis class L)
- PTEN (phosphatase and tensin homolog)
- PIGA (phosphatidylinositol glycan anchor biosynthesis class A)
- ATP10B (ATPase phospholipid transporting 10B (putative))
- ASAP1 (ArfGAP with SH3 domain, ankyrin repeat and PH domain 1)
- PIGN (phosphatidylinositol glycan anchor biosynthesis class N)
- PLSCR3 (phospholipid scramblase 3)
- PLCE1 (phospholipase C epsilon 1)
- PITPNM2 (phosphatidylinositol transfer protein membrane associated 2)
- ATP8B4 (ATPase phospholipid transporting 8B4 (putative))
- ATP8B3 (ATPase phospholipid transporting 8B3)
- PITPNM3 (PITPNM family member 3)
- ATP8A1 (ATPase phospholipid transporting 8A1)
- PIGS (phosphatidylinositol glycan anchor biosynthesis class S)
- PITPNA (phosphatidylinositol transfer protein alpha)
- PISD (phosphatidylserine decarboxylase)
- PIK3CB (phosphatidylinositol-4,5-bisphosphate 3-kinase catalytic subunit beta)
- PREX1 (phosphatidylinositol-3,4,5-trisphosphate dependent Rac exchange factor 1)
- PLCD3 (phospholipase C delta 3)
- PIP4P1 (phosphatidylinositol-4,5-bisphosphate 4-phosphatase 1)
- PLCXD3 (phosphatidylinositol specific phospholipase C X domain containing 3)
- PIK3CD (phosphatidylinositol-4,5-bisphosphate 3-kinase catalytic subunit delta)
- PIGU (phosphatidylinositol glycan anchor biosynthesis class U)
- PLCB1 (phospholipase C beta 1)
- PIGC (phosphatidylinositol glycan anchor biosynthesis class C)
- PLEKHA8 (pleckstrin homology domain containing A8)
- PLCZ1 (phospholipase C zeta 1)
- PIGO (phosphatidylinositol glycan anchor biosynthesis class O)
- PLCB2 (phospholipase C beta 2)
- PIGF (phosphatidylinositol glycan anchor biosynthesis class F)
- PLCH2 (phospholipase C eta 2)
- ATP10D (ATPase phospholipid transporting 10D (putative))
- TPTE2 (transmembrane phosphoinositide 3-phosphatase and tensin homolog 2)
- PIGT (phosphatidylinositol glycan anchor biosynthesis class T)
- PLCG1 (phospholipase C gamma 1)
- PLCXD1 (phosphatidylinositol specific phospholipase C X domain containing 1)
- PLCB4 (phospholipase C beta 4)
- PITPNC1 (phosphatidylinositol transfer protein cytoplasmic 1)
- PITPNM1 (phosphatidylinositol transfer protein membrane associated 1)
- ATP9A (ATPase phospholipid transporting 9A)
- PIK3C3 (phosphatidylinositol 3-kinase catalytic subunit type 3)
- PLSCR5 (phospholipid scramblase family member 5)
- PIK3CA (phosphatidylinositol-4,5-bisphosphate 3-kinase catalytic subunit alpha)
- PIGG (phosphatidylinositol glycan anchor biosynthesis class G (EMM blood group))
- PLCD4 (phospholipase C delta 4)
- PIP4P2 (phosphatidylinositol-4,5-bisphosphate 4-phosphatase 2)

Gene set: PIP(16:0/20:3(8Z,11Z,14Z))
Link: http://www.hmdb.ca/metabolites/HMDB09930
